Organism: Mus musculus
Source: miEAA, GO Annotations indirect mature

microRNAs (1):
mmu-miR-223-3p

microRNA set: ITP metabolic process (GO:0046041)
